Organism: Homo sapiens
Source: Enrichr library Reactome 2022
Set type: genes taking part in a curated pathway
Resource: https://reactome.org/download-data

Genes (21):
RNASE1, MYLK, FLNA, ARHGEF7, CALM1, MYH10, MYH9, CTTN, PPP1R12A, LIMK1, PKN1, PPP1CB, MYH14, CDC42, NF2, MYL6, PKN2, MYH11, PPP1R12B, MYL12B, MYL9

Set: RHO GTPases Activate PAKs R-HSA-5627123
